progeria
Danio rerio, Alliance of Genome Resources disease annotations

A progeroid syndrome characterized by extreme short stature, low body weight, early loss of hair, lipodystrophy, scleroderma, decreased joint mobility, osteolysis, and facial features that resemble aged persons that has material basis in mutation in the LMNA gene on chromosome 1q22.

Identifier: DOID:3911
Synonyms: HGPS; Hutchinson-Gilford disease; Hutchinson-Gilford progeria syndrome; Hutchinson-Gilford Progeria Syndromes; Hutchinson-Gilford syndrome
Parent terms: is a autosomal dominant disease; is a progeroid syndrome; is a inherited metabolic disorder; is a Premature Aging; is a Laminopathies
Child terms with annotated genes: Fontaine progeroid syndrome (1); Wiedemann-Rautenstrauch syndrome (1); Ruijs-Aalfs syndrome (1); Progeria Syndrome, Childhood-Onset (1)
Evidence codes: IEA electronic annotation

Associated genes (14):
- gh1 (growth hormone 1): implicated via orthology, IEA based on GH1 (Hsa)
- lmna (lamin A): implicated via orthology, IEA based on LMNA (Hsa), LamC (Dme), Lmna (Mmu), lmn-1 (Cel)
- lmnb1 (lamin B1): implicated via orthology, IEA based on LamC (Dme), lmn-1 (Cel)
- lmnb2 (lamin B2): implicated via orthology, IEA based on LamC (Dme), lmn-1 (Cel)
- lmnl3 (lamin L3): implicated via orthology, IEA based on LamC (Dme), lmn-1 (Cel)
- mtx2 (metaxin 2): implicated via orthology, IEA based on MTX2 (Hsa)
- pdgfrb (platelet-derived growth factor receptor, beta polypeptide): implicated via orthology, IEA based on PDGFRB (Hsa)
- pif1 (PIF1 5'-to-3' DNA helicase homolog (S. cerevisiae)): implicated via orthology, IEA based on PIF1 (Sce)
- pold1 (polymerase (DNA directed), delta 1, catalytic subunit): implicated via orthology, IEA based on POLD1 (Hsa)
- sirt6 (sirtuin 6): implicated via orthology, IEA based on Sirt6 (Mmu)
- smtla (somatolactin alpha): implicated via orthology, IEA based on GH1 (Hsa)
- smtlb (somatolactin beta): implicated via orthology, IEA based on GH1 (Hsa)
- vcpip1 (valosin containing protein (p97)/p47 complex interacting protein 1): implicated via orthology, IEA based on Vcpip1 (Mmu)
- zmpste24 (zinc metallopeptidase, STE24 homolog): implicated via orthology, IEA based on STE24 (Sce), Zmpste24 (Mmu)

Further genes annotated to more specific terms (4):
- banf1 (barrier to autointegration nuclear assembly factor 1)
- polr3a (polymerase (RNA) III (DNA directed) polypeptide A)
- slc25a24 (solute carrier family 25 member 24)
- sprtn (SprT-like N-terminal domain)
